Organism: Homo sapiens
Source: Enrichr library GWAS Catalog 2025
Set type: genes mapped to variants associated with a trait
Resource: https://www.ebi.ac.uk/gwas

Genes (32):
FAM53B, PLPP1, MEAK7, CDC20B, CDK1, NIPAL2, CCNO, OR3A1, ESM1, HEMK1, RIMS2, RASGEF1B, GPX8, COTL1, RBFOX1, NCOR2, OR3A2, CDH6, MCIDAS, SLC14A2, DHX29, MTREX, DDX4, GHSR, TNFSF10,
DOCK3, SOHLH2, CCNA1, SPART, SERTM1, STEAP3, EFNA5

Set: COCAINE DEPENDENCE
